Relations of Homo sapiens NTF4 in curated interaction databases, through Pathway Commons

NTF4 interacts with ADAMTSL4 (IntAct/BioGRID) [PMID 25416956]; BDNF (BIND/IntAct/BioGRID) [PMID 8241191, 10631974, 25241761, 29997244]; CLIC1 (IntAct/BioGRID) [PMID 21988832]; CRX (IntAct/BioGRID) [PMID 32296183]; FADD (BioGRID) [PMID 33961781]; GLRX3 (IntAct/BioGRID) [PMID 32296183]; HNRNPH1 (BioGRID) [PMID 26760575]; LRP1 (BioGRID) [PMID 7537086]; NGFR (BIND/HPRD) [PMID 7541633, 15258592]; NTRK2 (BIND/IntAct/BioGRID/HPRD) [PMID 10631974, 11738045, 11855816, 25241761, 29997244]; TRIM68 (IntAct/BioGRID) [PMID 26186194, 28514442, 33961781].